microRNA set: Idh1
Species: Mus musculus
Database: miEAA, miRTarBase mature

microRNAs (2):
- mmu-miR-181a-5p
- mmu-miR-340-5p
